Curated gene-disease associations, DisGeNET
Organism: Homo sapiens

Medulloblastoma with extensive nodularity: SUFU
Megacolon: SLC8A1
Megaduodenum and-or Megacystis: ACTG2
Megaepiphyseal dwarfism: COL2A1, COL11A2
Megaesophagus: HLA-DQA1, HLA-DQB1
Megakaryoblastic acute myeloid leukemia with t(1;22)(p13;q13): MRTFA, RBM15
Megalencephaly cutis marmorata telangiectatica congenita: PIK3CA
Megaloblastic Anemia 1: CUBN, AMN
Megaloblastic Anemia due to Dihydrofolate Reductase Deficiency: DHFR
Megaloblastic anemia due to inborn errors of metabolism: CUBN, AMN
Megalocytic interstitial nephritis: FAN1
Meier Blumberg Imahorn syndrome: CLDN19
Melanoma astrocytoma syndrome: CDKN2A
Melanoma, Amelanotic: IFNB1
Melanosis: ALDH2
Melanosis, Universal: KITLG
Meleda Disease: SLURP1, GJB2, AAGAB
Melioidosis: TLR5
Melorheostosis: LEMD3
Melorheostosis with Osteopoikilosis: LEMD3
Mendelson Syndrome: NOS2
Meniere Disease: DTNA, PRKCB, FAM136A
Meningism: IFNA2
Meningitis: C8A, C8B, CRP
Meningitis, Meningococcal, Serogroup A: C9, CFP, SLC11A1
Meningitis, Meningococcal, Serogroup B: C9, CFP, SLC11A1
Meningitis, Meningococcal, Serogroup C: C9, CFP, SLC11A1
Meningitis, Meningococcal, Serogroup W-135: C9, CFP, SLC11A1
Meningitis, Meningococcal, Serogroup Y: C9, CFP, SLC11A1
Meningococcal meningitis: C9, CFP, SLC11A1
Meningoencephalitis: PLAT
Menkes Kinky Hair Syndrome: ATP7A, CP
Mental Retardation And Microcephaly With Pontine And Cerebellar Hypoplasia: CASK
Mental Retardation, Autosomal Dominant 1: MBD5
Mental Retardation, Autosomal Dominant 3: CDH15
Mental Retardation, Autosomal Dominant 4: KIRREL3
Mental Retardation, Autosomal Dominant 5: SYNGAP1
Mental Retardation, Autosomal Recessive 2: CRBN
Mental Retardation, Fra12a Type: DIP2B
Mental Retardation, Short Stature, Facial Anomalies, and Joint Dislocations: FBXL3
